# PD231085

Organism: Homo sapiens
Source: Probes & Drugs

Targets (7):
- ALOX15 (arachidonate 15-lipoxygenase): biochemical pActivity 4.7
- HPGD (15-hydroxyprostaglandin dehydrogenase): biochemical pActivity 5.0
- AMPC: biochemical pActivity 4.7
- KDM4E (lysine demethylase 4E): biochemical pActivity 4.4
- ALDH1A1 (aldehyde dehydrogenase 1 family member A1): biochemical pActivity 5.5
- HTT (huntingtin): biochemical pActivity 5.55
- HSD17B10 (hydroxysteroid 17-beta dehydrogenase 10): biochemical pActivity 5.4
